Foxp1
Mus musculus, miEAA, miRTarBase mature

microRNAs (12):
- mmu-miR-128-3p
- mmu-miR-129-5p
- mmu-miR-17-5p
- mmu-miR-181a-5p
- mmu-miR-1897-5p
- mmu-miR-223-3p
- mmu-miR-335-3p
- mmu-miR-34a-5p
- mmu-miR-34b-5p
- mmu-miR-425-5p
- mmu-miR-5101
- mmu-miR-692
